Organism: Danio rerio
Source: Alliance of Genome Resources disease annotations
Evidence codes: IEA electronic annotation

Associated genes (1):
- aptx (aprataxin): implicated via orthology, IEA based on APTX (Hsa), Aptx (Dme); IEA based on APTX (Hsa)

Disease: early-onset ataxia with oculomotor apraxia and hypoalbuminemia
An autosomal recessive cerebellar ataxia that is characterized by progressive cerebellar ataxia including oculomotor apraxia, severe neuropathy and hypoalbuminemia, has material basis in autosomal recessive inheritance of mutation in the APTX gene.
Identifier: DOID:0050754
Synonyms: adult-onset ataxia with oculomotor apraxia; AOA; AOA1; ataxia-oculomotor apraxia 1; ataxia-oculomotor apraxia syndrome; Ataxia-telangiectasia-like syndrome
Parent terms: is a autosomal recessive cerebellar ataxia; is a apraxia; is a Hypoalbuminemia
